Organism: Xenopus laevis
Source: Gene Ontology annotations
Aspect: biological process
Evidence codes: IEA electronic annotation

Genes annotated directly: acts upstream of or within, IEA (9):
- trpm8b.L (transient receptor potential cation channel subfamily M member 8b L homeolog)
- p2rx7.L (purinergic receptor P2X, ligand gated ion channel, 7 L homeolog)
- p2rx1.L (purinergic receptor P2X, ligand gated ion channel, 1 L homeolog)
- grin2c.L (glutamate receptor, ionotropic, N-methyl D-aspartate 2C L homeolog)
- p2rx2.L (purinergic receptor P2X, ligand gated ion channel, 2 L homeolog)
- p2rx5.L (purinergic receptor P2X, ligand gated ion channel, 5 L homeolog)
- p2rx5.S (purinergic receptor P2X, ligand gated ion channel, 5 S homeolog)
- p2rx4.L (purinergic receptor P2X, ligand gated ion channel, 4 L homeolog)
- trpm8.L (transient receptor potential cation channel, subfamily M, member 8 L homeolog)

Further genes annotated to more specific terms (171):
atp6v0c.S, otop3.L, atp7a.L, scn5a.L, trpc5.L, kcnk15.S, atp2b2.S, atp6v0e1.S, kcnk16.L, hvcn1.L, letm1.L, atp5f1b.L, kcnk6.L, atp6v1c2.L, cacnb1.L, atp6v1g3.S, nnt.L, slc9b2.S, atp6v1b2.S, slc30a8.L, nnt.S, cacng1.L, atp6v0d1.L, scnn1a.L, slc30a6.L,
atp6v0a1.S, slc30a7.L, kcnj21.L, kcnk15.L, slc9a1.S, slc39a9.L, kcnk13.S, slc9a7.L, atp6v0a2.L, micu2.L, grin1.S, atp6v0e2.S, otop2.S, kcnk10.L, atp5mc3.L, grin2a.L, atp6v1f.L, atp5mc3.S, cacnb1.S, kcnj11.L, atp6v0a1.L, ryr1.L, cacng1.S, kcna2.L, atp6v0c.L,
atp6v1c1.S, atp6v0e1.L, atp6v1h.S, atp6v1g3.L, cacng4.L, scnn1b.L, slc30a6.S, atp6v0b.L, slc9a1.L, ryr3.L, atp6v0a4.L, kcnj8.S, cacna1c.S, atp2b1.S, kcnk5.S, cacnb2.S, atp6v0b.S, kcnj1.S, kcnj11.S, slc25a37.S, lrrc52.L, kcnj8.L, XB5813854.L, itpr1.L, atp6v1a.L,
atp6v1al.L, lrtm2.S, kcnj21.S, trpc4.L, kcnk6.S, slc9a5.L, slc31a2.S, letm1.S, cacnb3.S, cacna1i.L, scn5a.S, lrrc38.L, kcnj1.L, slc9a8.S, kcnk2.S, trpc1.S, atp6v1c1.L, atp6v1g2.S, atp6v1f.S, atp5mc2.S, atp5f1b.S, kcnk1.S, atp6v1g1.S, cacna1s.S, scnn1g.S,
slc25a37.L, scnn1a.S, kcnk9.L, micu2.S, atp6v1h.L, slc31a1.L, atp5mc2.L, smdt1.L, cacnb4.L, cacnb3.L, slc30a2.L, atp2b3.S, otop1.2.L, atp1a1.L, atp6v1b2.L, slc41a2.L, slc9d1.L, trpc5.S, atp6v0d2.L, slc40a1.S, atp1b1.S, slc9a7.S, atp6v1e1.L, grin1.L, otop1.S,
atp5f1a.S, atp6v1b1.L, slc24a2.L, slc39a9.S, kcnk1.L, smdt1.S, kcnk10.S, fkbp1a.L, tmem38a.L, atp6v1g2.L, atp6v1c2.S, hvcn1.S, lrrc52.S, slc40a1.L, slc30a2.S, itpr1.S, slc30a7.S, nalcn.S, scnn1g.L, slc9a4.L, kcnk13.L, micu3.L, slc9a6.L, atp2b4.S, tcirg1.L,
slc9b2.L, cacnb2.L, slc9a4.S, tmem38a.S, kcnk7.L, atp5f1a.L, atp2b2.L, trpc1.L, tmem38b.S, cacng4.S, tmem38b.L, atp6v1a.S, kcnk2.L, cacnb4.S, atp6v1e1.S, scara5.S, slc31a1.S, micu1.S, slc9a9.L, cacna1b.S, scnn1b.S

GO term: monoatomic cation transmembrane transport
The process in which a monoatomic cation is transported across a membrane. Monatomic cations (also called simple cations) are positively charged ions consisting of exactly one atom.
Identifier: GO:0098655
Parent terms: is a monoatomic cation transport; is a monoatomic ion transmembrane transport
Child terms with annotated genes: cobalt ion transport (1); iron ion transmembrane transport (5); copper ion transmembrane transport (4); sodium ion transmembrane transport (12); calcium ion transmembrane transport (44); zinc ion transmembrane transport (9); potassium ion transmembrane transport (36); proton transmembrane transport (64)
